Compound: fludarabine phosphate
Species: Homo sapiens
Database: DSigDB
Evidence: approved drug, PubChem bioassay activity

Targets (6):
- POLA1 (DNA polymerase alpha 1, catalytic subunit)
- POLD1 (DNA polymerase delta 1, catalytic subunit)
- POLE (DNA polymerase epsilon, catalytic subunit)
- RRM1 (ribonucleotide reductase catalytic subunit M1)
- RRM2 (ribonucleotide reductase regulatory subunit M2)
- RRM2B (ribonucleotide reductase regulatory TP53 inducible subunit M2B)
